GO term: cis-Golgi network membrane
Species: Arabidopsis thaliana
Database: Gene Ontology annotations
Description: The lipid bilayer surrounding any of the compartments that make up the cis-Golgi network.
Identifier: GO:0033106
Synonyms: cis Golgi network membrane
Parent terms: is a bounding membrane of organelle; part of cis-Golgi network
Aspect: cellular component
Evidence codes: IDA direct assay

Genes annotated directly (3):
- AT5G35730 (EXS (ERD1/XPR1/SYG1) family protein): located in, IDA PMID:36856724
- AT2G32295 (EXS (ERD1/XPR1/SYG1) family protein): located in, IDA PMID:36856724
- HAI1 (PP2C protein (Clade A protein phosphatases type 2C)): located in, IDA PMID:22007837
